Organism: Homo sapiens
Source: Enrichr library Rare Diseases AutoRIF ARCHS4 Predictions
Set type: genes associated with a disease
Resource: https://amp.pharm.mssm.edu/geneshot/

Genes (200):
APOE, CXCL16, EMILIN2, CERS2, H6PD, HCK, NFKB1, SRXN1, NECTIN2, PLEKHM2, NAGLU, MMP9, GLUD1, SERPINA1, FAM20C, RXRA, LRP10, SIGLEC9, FGL1, MMP14, TRIM25, NINJ1, MAN2B1, FTL, IL1RN,
RAB5C, NR1H3, APOH, SQOR, UNC93B1, SEC61A1, IFI30, OGFR, CYP27A1, LGMN, TGOLN2, ENG, AMPD3, CAPG, GNS, CTSZ, CXCL3, TCIRG1, LACTB, CTSB, CHST15, PLAUR, CSF1R, MMP19, GPR84,
PIM3, VSIG4, RIPK1, TYMP, CCRL2, SPSB1, LILRB4, BCL3, CTSD, GK, GAK, ELL, ARAP1, TNFRSF1A, IFNGR2, PICALM, CD68, ZDHHC5, ASGR2, SLC16A3, CREG1, AP5B1, TMEM127, SLC43A2, IL13RA1,
ARHGEF10L, C3AR1, TMBIM1, ALDH4A1, ISY1-RAB43, POR, IRAK2, MAPKAPK2, PPARD, FLVCR2, GM2A, SLC4A2, PLXND1, NUCB1, ZC3H12A, DRAM1, MYO9B, NPL, FNDC3B, ARHGEF2, RAPGEF1, RAB20, APOC1, SLCO2B1, C4A,
GRN, LASP1, TFE3, TNIP1, CFB, CHMP4B, PSAP, ACSL1, FCGRT, ACP2, ANXA11, SRC, INSIG1, ICAM1, SDF4, LAMP1, VASP, RNF19B, PIK3R5, NFKB2, ACSL4, SELENOP, ARHGAP31, SPHK1, CCR5,
TSPAN4, SLC39A7, CCR1, TICAM1, DENND5A, IGF2R, PPIF, P4HB, TNFAIP2, IER3, RAB35, ARHGEF11, LILRB2, PAH, TNS3, MOGS, SIGLEC1, PFKFB3, SNX9, EHD1, SIRPA, OSCAR, CD163, CEBPB, SLC15A3,
CTSL, HNMT, PI4K2A, LHFPL2, HEXB, GAA, GRINA, TLN1, PILRA, TMEM63B, TBC1D2B, PC, C2, C1QA, CTSA, STK40, MGAT1, TRIP10, WDR81, ABCD1, PACSIN2, SLC39A14, ATP13A3, C1QC, SERPINF2,
SOCS3, PXDC1, TJP2, TNFRSF1B, FOSL2, FURIN, RAB7B, RRBP1, PNPLA6, KHNYN, TPCN1, AMBP, TOM1, RELB, STAB1, LRP1, PLEKHO2, SQSTM1, CYFIP1, METRNL, SBNO2, OSGIN1, GRAMD1A, ATRN, F2

Set: Legg-Calve-Perthes disease
